Organism: Homo sapiens
Source: miEAA, NPInter mature

microRNAs (46):
hsa-miR-302a-3p hsa-miR-627-5p hsa-miR-5590-3p hsa-miR-4302 hsa-miR-199a-3p hsa-miR-384 hsa-miR-199b-3p hsa-miR-302e hsa-miR-377-3p hsa-miR-6088 hsa-miR-493-3p hsa-miR-520e-3p hsa-miR-583 hsa-miR-1226-3p hsa-miR-549a-3p hsa-miR-296-3p hsa-miR-302d-3p hsa-miR-93-3p hsa-miR-373-3p hsa-miR-520f-3p hsa-miR-520a-5p hsa-miR-575 hsa-miR-606 hsa-miR-212-5p hsa-miR-20b-3p
hsa-miR-520d-5p hsa-miR-410-3p hsa-miR-519d-3p hsa-miR-372-3p hsa-miR-331-3p hsa-miR-135b-5p hsa-miR-302b-3p hsa-miR-106b-3p hsa-miR-4251 hsa-miR-580-3p hsa-miR-526b-3p hsa-miR-188-3p hsa-miR-488-3p hsa-miR-520c-3p hsa-miR-142-3p hsa-miR-1290 hsa-miR-876-5p hsa-miR-340-5p hsa-miR-106a-3p hsa-miR-520b-3p hsa-miR-1197

microRNA set: IRF9
